Disease: autosomal recessive cutis laxa type IIA
Species: Danio rerio
Database: Alliance of Genome Resources disease annotations
Description: An autosomal recessive cutis laxa type II classic type that has material basis in homozygous or compound heterozygous mutations in the ATP6V0A2 gene on chromosome 12q24.
Identifier: DOID:0070134
Synonyms: ARCL2; ARCL2A; cutis laxa, Debre type; Cutis Laxa With Bone Dystrophy; CUTIS LAXA WITH CONGENITAL DISORDER OF GLYCOSYLATION; Cutis Laxa With Growth And Developmental Delay
Parent terms: is a autosomal recessive cutis laxa type II classic type
Evidence codes: IEA electronic annotation

Associated genes (2):
- atp6v0a2a (ATPase H+ transporting V0 subunit a2a): implicated via orthology, IEA based on ATP6V0A2 (Hsa)
- atp6v0a2b (ATPase H+ transporting V0 subunit a2b): implicated via orthology, IEA based on ATP6V0A2 (Hsa)
